cdc42dependent
Homo sapiens, Harmonizome dataset GeneRIF Biological Term Annotations

Set type: biological term
Association: gene-biological term associations from literature-supported statements describing functions of genes
Measurement: association by literature curation

Genes (10):
CDC42, CDC42BPB, CSF1, EDNRA, MAPK1, NCK1, PROM2, RAC1, TRAF6, WAS
